# Cancer stem cell, Liver, Hepatocellular Cancer

Organism: Homo sapiens
Source: CellMarker 2.0
Tissue: Liver
Condition: Hepatocellular Cancer

Marker genes (19):
- ABCB5 (ATP binding cassette subfamily B member 5): review (PMID 33188876)
- CD44 (CD44 molecule (IN blood group)): experiment (PMID 26252310, 27473646, 31541681, 32739873, 34703649); review (PMID 33188876)
- SOX9 (SRY-box transcription factor 9): experiment (PMID 27457505)
- ANPEP (alanyl aminopeptidase, membrane): reported as CD13; experiment (PMID 27473646, 30448543, 32739873, 35227773); review (PMID 33188876)
- CD24 (CD24 molecule): experiment (PMID 30448543, 35227773)
- CD44v9: experiment (PMID 27473646)
- THY1 (Thy-1 cell surface antigen): reported as CD90; experiment (PMID 20361077, 26252310, 28645561, 32739873); review (PMID 33188876)
- EPCAM (epithelial cell adhesion molecule): experiment (PMID 26252310, 27473646, 28951464, 30448543, 32739873, 35227773); review (PMID 31195064, 33188876)
- KIT (KIT proto-oncogene, receptor tyrosine kinase): experiment (PMID 32739873)
- CXCR4 (C-X-C motif chemokine receptor 4): experiment (PMID 30448543)
- BEX1 (brain expressed X-linked 1): experiment (PMID 34217777)
- CK-19: experiment (PMID 32739873)
- PTPRC (protein tyrosine phosphatase receptor type C): reported as CD45; review (PMID 33188876)
- ENG (endoglin): review (PMID 33188876)
- SOX2 (SRY-box transcription factor 2): review (PMID 33188876)
- PROM1 (prominin 1): reported as CD133; experiment (PMID 20196115, 20361077, 21959795, 26252310, 28034805, 30448543, 32739873, 33312759, 34703649); review (PMID 31195064, 33188876)
- POU5F1 (POU class 5 homeobox 1): reported as OCT4; review (PMID 33188876)
- KRT19 (keratin 19): reported as CK19; experiment (PMID 30448543); review (PMID 33188876)
- NANOG (Nanog homeobox): review (PMID 33188876)

Papers: Epigenetic regulation of cancer stem cell marker CD133 by transforming growth factor-beta. Hepatology (Baltimore, Md.) 2010 (PMID 20196115) | Isolation and characterization of hepatic cancer cells with stem-like properties from hepatocellular carcinoma. Journal of gastrointestinal and liver diseases : JGLD 2010 (PMID 20361077) | Gefitinib resistance in HCC mahlavu cells: upregulation of CD133 expression, activation of IGF-1R signaling pathway, and enhancement of IGF-1R nuclear translocation. Journal of cellular physiology 2011 (PMID 21959795) | Association Between Expression of Cancer Stem Cell Markers and Poor Differentiation of Hepatocellular Carcinoma: A Meta-Analysis (PRISMA). Medicine 2015 (PMID 26252310) | SOX9 is a novel cancer stem cell marker surrogated by osteopontin in human hepatocellular carcinoma. Scientific reports 2016 (PMID 27457505) | Prognostic relevance of miR-137 in patients with hepatocellular carcinoma. Liver international : official journal of the International Association for the Study of the Liver 2016 (PMID 27473646) | CD133 confers cancer stem-like cell properties by stabilizing EGFR-AKT signaling in hepatocellular carcinoma. Cancer letters 2016 (PMID 28034805) | BORIS up-regulates OCT4 via histone methylation to promote cancer stem cell-like properties in human liver cancer cells. Cancer letters 2017 (PMID 28645561)
